Kinase: PASK (PAS domain containing serine/threonine kinase)
Species: Homo sapiens
Database: KEA3, mentha library
Content: binding partners from mentha

Interacting proteins (85):
- NOL9 (nucleolar protein 9)
- PASK (PAS domain containing serine/threonine kinase)
- ZBTB21 (zinc finger and BTB domain containing 21)
- UVRAG (UV radiation resistance associated)
- RPS6 (ribosomal protein S6)
- STK16 (serine/threonine kinase 16)
- HJURP (Holliday junction recognition protein)
- PRG2 (proteoglycan 2, pro eosinophil major basic protein)
- B9D2 (B9 domain containing 2)
- BAG6 (BAG cochaperone 6)
- AP1G1 (adaptor related protein complex 1 subunit gamma 1)
- HSCB (HscB mitochondrial iron-sulfur cluster cochaperone)
- PHKB (phosphorylase kinase regulatory subunit beta)
- EIF4ENIF1 (eukaryotic translation initiation factor 4E nuclear import factor 1)
- ELP1 (elongator acetyltransferase complex subunit 1)
- WNT7A (Wnt family member 7A)
- FGA (fibrinogen alpha chain)
- NFATC4 (nuclear factor of activated T cells 4)
- HSP90AB1 (heat shock protein 90 alpha family class B member 1)
- DEF8 (differentially expressed in FDCP 8 homolog)
- TAF6L (TATA-box binding protein associated factor 6 like)
- PDX1 (pancreatic and duodenal homeobox 1)
- TRMT2A (tRNA methyltransferase 2A)
- ZNF638 (zinc finger protein 638)
- PRPF6 (pre-mRNA processing factor 6)
- GYS1 (glycogen synthase 1)
- LMNA (lamin A/C)
- IQGAP3 (IQ motif containing GTPase activating protein 3)
- CEP78 (centrosomal protein 78)
- OBSL1 (obscurin like cytoskeletal adaptor 1)
- NOM1 (nucleolar protein with MIF4G domain 1)
- ZNF550 (zinc finger protein 550)
- TAFA3 (TAFA chemokine like family member 3)
- ZNF768 (zinc finger protein 768)
- ZNF628 (zinc finger protein 628)
- WDR5 (WD repeat domain 5)
- MAPT (microtubule associated protein tau)
- PKIA (cAMP-dependent protein kinase inhibitor alpha)
- SFRP4 (secreted frizzled related protein 4)
- HSP90AA1 (heat shock protein 90 alpha family class A member 1)
- PSMB1 (proteasome 20S subunit beta 1)
- RAB11FIP1 (RAB11 family interacting protein 1)
- AGO2 (argonaute RISC catalytic component 2)
- HSPB1 (heat shock protein family B (small) member 1)
- AURKA (aurora kinase A)
- PIAS1 (protein inhibitor of activated STAT 1)
- NCF1 (neutrophil cytosolic factor 1)
- LAS1L (LAS1 like ribosome biogenesis factor)
- PFKFB1 (6-phosphofructo-2-kinase/fructose-2,6-biphosphatase 1)
- AGO1 (argonaute RISC component 1)
- MET (MET proto-oncogene, receptor tyrosine kinase)
- SENP5 (SUMO specific peptidase 5)
- EMILIN3 (elastin microfibril interfacer 3)
- ZBTB24 (zinc finger and BTB domain containing 24)
- IQCN (IQ motif containing N)
- KLK5 (kallikrein related peptidase 5)
- VTN (vitronectin)
- FBL (fibrillarin rRNA 2'-O-methyltransferase)
- WNT4 (Wnt family member 4)
- GTF3C2 (general transcription factor IIIC subunit 2)
- RAD50 (RAD50 double strand break repair protein)
- LMNB1 (lamin B1)
- KCNH2 (potassium voltage-gated channel subfamily H member 2)
- FRMD1 (FERM domain containing 1)
- RAB4A (RAB4A, member RAS oncogene family)
- PRKN (parkin RBR E3 ubiquitin protein ligase)
- FAM120A (family with sequence similarity 120 member A)
- RFPL2 (ret finger protein like 2)
- DCLRE1C (DNA cross-link repair 1C)
- THAP12 (THAP domain containing 12)
- ZNF574 (zinc finger protein 574)
- FXN (frataxin)
- CREB1 (cAMP responsive element binding protein 1)
- MAP7 (microtubule associated protein 7)
- KRT8 (keratin 8)
- DNASE2B (deoxyribonuclease 2 beta)
- PRR14L (proline rich 14 like)
- RECQL4 (RecQ like helicase 4)
- TRIM41 (tripartite motif containing 41)
- NLK (nemo like kinase)
- MKI67 (marker of proliferation Ki-67)
- IL2RA (interleukin 2 receptor subunit alpha)
- RASL10B (RAS like family 10 member B)
- CEP44 (centrosomal protein 44)
- EEF1A1 (eukaryotic translation elongation factor 1 alpha 1)
